GO term: myosin II binding
Species: Schizosaccharomyces pombe
Database: Gene Ontology annotations
Description: Binding to a class II myosin, any member of the class of 'conventional' double-headed myosins that includes muscle myosin.
Identifier: GO:0045159
Parent terms: is a myosin binding
Aspect: molecular function
Evidence codes: IBA biological aspect of ancestor

Genes annotated directly (1):
- sro7 (Lgl family protein): enables, IBA
